# CDC16

Organism: Homo sapiens
Source: miEAA, NPInter mature

microRNAs (13):
- hsa-miR-1252-5p
- hsa-miR-1258
- hsa-miR-1265
- hsa-miR-1302
- hsa-miR-155-3p
- hsa-miR-181a-2-3p
- hsa-miR-194-3p
- hsa-miR-2278
- hsa-miR-3198
- hsa-miR-4298
- hsa-miR-4309
- hsa-miR-593-3p
- hsa-miR-93-3p
